Regulator: ABL1 (ABL proto-oncogene 1, non-receptor tyrosine kinase)
Species: Homo sapiens
Database: RegNetwork

Targets (144):
- STAT5B (signal transducer and activator of transcription 5B)
- MAP4K1 (mitogen-activated protein kinase kinase kinase kinase 1)
- RAD51 (RAD51 recombinase)
- SHE (Src homology 2 domain containing E)
- CDKN1A (cyclin dependent kinase inhibitor 1A)
- NTRK3 (neurotrophic receptor tyrosine kinase 3)
- BRCA1 (BRCA1 DNA repair associated)
- MDM2 (MDM2 proto-oncogene)
- HCK (HCK proto-oncogene, Src family tyrosine kinase)
- BCL2 (BCL2 apoptosis regulator)
- EPHA2 (EPH receptor A2)
- SH3BP2 (SH3 domain binding protein 2)
- DOK2 (docking protein 2)
- ATM (ATM serine/threonine kinase)
- PIM1 (Pim-1 proto-oncogene, serine/threonine kinase)
- CAV1 (caveolin 1)
- TP73 (tumor protein p73)
- CSF1 (colony stimulating factor 1)
- JAK2 (Janus kinase 2)
- C3 (complement C3)
- PIK3R1 (phosphoinositide-3-kinase regulatory subunit 1)
- CABLES2 (Cdk5 and Abl enzyme substrate 2)
- DENND2B (DENN domain containing 2B)
- EPHA1 (EPH receptor A1)
- RFX1 (regulatory factor X1)
- TUB (TUB bipartite transcription factor)
- CABLES1 (Cdk5 and Abl enzyme substrate 1)
- BCL6 (BCL6 transcription repressor)
- CRK (CRK proto-oncogene, adaptor protein)
- SHD (Src homology 2 domain containing transforming protein D)
- PXN (paxillin)
- ZDHHC16 (zDHHC palmitoyltransferase 16)
- PRKD1 (protein kinase D1)
- BTK (Bruton tyrosine kinase)
- MYC (MYC proto-oncogene, bHLH transcription factor)
- YWHAZ (tyrosine 3-monooxygenase/tryptophan 5-monooxygenase activation protein zeta)
- JUN (Jun proto-oncogene, AP-1 transcription factor subunit)
- RAC2 (Rac family small GTPase 2)
- SHC3 (SHC adaptor protein 3)
- EPHA3 (EPH receptor A3)
- DDB2 (damage specific DNA binding protein 2)
- CDK1 (cyclin dependent kinase 1)
- EPHB2 (EPH receptor B2)
- JAK1 (Janus kinase 1)
- MAPT (microtubule associated protein tau)
- SRC (SRC proto-oncogene, non-receptor tyrosine kinase)
- CDK5 (cyclin dependent kinase 5)
- RAC1 (Rac family small GTPase 1)
- CBLC (Cbl proto-oncogene C)
- EPHA7 (EPH receptor A7)
- YWHAB (tyrosine 3-monooxygenase/tryptophan 5-monooxygenase activation protein beta)
- YWHAH (tyrosine 3-monooxygenase/tryptophan 5-monooxygenase activation protein eta)
- APBB1 (amyloid beta precursor protein binding family B member 1)
- PTPN6 (protein tyrosine phosphatase non-receptor type 6)
- DOK3 (docking protein 3)
- GPX1 (glutathione peroxidase 1)
- CBL (Cbl proto-oncogene)
- PRKDC (protein kinase, DNA-activated, catalytic subunit)
- SOS2 (SOS Ras/Rho guanine nucleotide exchange factor 2)
- RAN (RAN, member RAS oncogene family)
- APP (amyloid beta precursor protein)
- ABI2 (abl interactor 2)
- NCK1 (NCK adaptor protein 1)
- PLSCR1 (phospholipid scramblase 1)
- CBLB (Cbl proto-oncogene B)
- GRIN2D (glutamate ionotropic receptor NMDA type subunit 2D)
- PAG1 (phosphoprotein membrane anchor with glycosphingolipid microdomains 1)
- EPHB4 (EPH receptor B4)
- SHC2 (SHC adaptor protein 2)
- EVL (Enah/Vasp-like)
- RAD9A (RAD9 checkpoint clamp component A)
- CCND2 (cyclin D2)
- YAP1 (Yes1 associated transcriptional regulator)
- PTPN18 (protein tyrosine phosphatase non-receptor type 18)
- TERT (telomerase reverse transcriptase)
- INPPL1 (inositol polyphosphate phosphatase like 1)
- BCR (BCR activator of RhoGEF and GTPase)
- SFN (stratifin)
- SHC1 (SHC adaptor protein 1)
- KIT (KIT proto-oncogene, receptor tyrosine kinase)
- EPHB1 (EPH receptor B1)
- EPHA5 (EPH receptor A5)
- ROS1 (ROS proto-oncogene 1, receptor tyrosine kinase)
- PTPN12 (protein tyrosine phosphatase non-receptor type 12)
- YTHDC1 (YTH N6-methyladenosine RNA binding protein C1)
- BIN1 (bridging integrator 1)
- BCAR1 (BCAR1 scaffold protein, Cas family member)
- CDKN1B (cyclin dependent kinase inhibitor 1B)
- CASP9 (caspase 9)
- YWHAG (tyrosine 3-monooxygenase/tryptophan 5-monooxygenase activation protein gamma)
- RAC3 (Rac family small GTPase 3)
- CD19 (CD19 molecule)
- YWHAQ (tyrosine 3-monooxygenase/tryptophan 5-monooxygenase activation protein theta)
- SLC9A2 (solute carrier family 9 member A2)
- EPHA6 (EPH receptor A6)
- ARHGAP17 (Rho GTPase activating protein 17)
- TP53 (tumor protein p53)
- ENAH (ENAH actin regulator)
- RAD52 (RAD52 DNA repair protein)
- NCSTN (nicastrin)
- NTRK1 (neurotrophic receptor tyrosine kinase 1)
- WASF2 (WASP family member 2)
- NEDD9 (neural precursor cell expressed, developmentally down-regulated 9)
- EPHB3 (EPH receptor B3)
- MAP4K5 (mitogen-activated protein kinase kinase kinase kinase 5)
- ZAP70 (zeta chain of T cell receptor associated protein kinase 70)
- CTNND2 (catenin delta 2)
- RIN1 (Ras and Rab interactor 1)
- ACTA1 (actin alpha 1, skeletal muscle)
- EPHA8 (EPH receptor A8)
- ROBO1 (roundabout guidance receptor 1)
- EPHB6 (EPH receptor B6)
- CD55 (CD55 molecule (Cromer blood group))
- PAK2 (p21 (RAC1) activated kinase 2)
- DOK1 (docking protein 1)
- WASF1 (WASP family member 1)
- PLCG1 (phospholipase C gamma 1)
- FOXO3 (forkhead box O3)
- PSTPIP1 (proline-serine-threonine phosphatase interacting protein 1)
- RASA1 (RAS p21 protein activator 1)
- TRAF6 (TNF receptor associated factor 6)
- NTRK2 (neurotrophic receptor tyrosine kinase 2)
- EPHA4 (EPH receptor A4)
- DDB1 (damage specific DNA binding protein 1)
- CREB1 (cAMP responsive element binding protein 1)
- GRB2 (growth factor receptor bound protein 2)
- STAT5A (signal transducer and activator of transcription 5A)
- XRCC6 (X-ray repair cross complementing 6)
- SORBS2 (sorbin and SH3 domain containing 2)
- ABL2 (ABL proto-oncogene 2, non-receptor tyrosine kinase)
- POLR2A (RNA polymerase II subunit A)
- SORBS1 (sorbin and SH3 domain containing 1)
- ABI1 (abl interactor 1)
- YWHAE (tyrosine 3-monooxygenase/tryptophan 5-monooxygenase activation protein epsilon)
- CRKL (CRK like proto-oncogene, adaptor protein)
- ABL1 (ABL proto-oncogene 1, non-receptor tyrosine kinase)
- SHC4 (SHC adaptor protein 4)
- RB1 (RB transcriptional corepressor 1)
- SORBS3 (sorbin and SH3 domain containing 3)
- EP300 (EP300 lysine acetyltransferase)
- MUC1 (mucin 1, cell surface associated)
- BAX (BCL2 associated X, apoptosis regulator)
- WASL (WASP like actin nucleation promoting factor)
- ADAM15 (ADAM metallopeptidase domain 15)
